# CST6

Organism: Homo sapiens
Source: Enrichr library BioPlex 2017
Set type: proteins that physically interact with the named protein or belong to its complex
Resource: http://bioplex.hms.harvard.edu/

Genes (30):
- ANXA11 (annexin A11)
- B3GALNT1 (beta-1,3-N-acetylgalactosaminyltransferase 1 (Globoside blood group))
- C9 (complement C9)
- CA8 (carbonic anhydrase 8 (inactive))
- CFAP97D1 (CFAP97 domain containing 1)
- CLEC10A (C-type lectin domain containing 10A)
- CLEC5A (C-type lectin domain containing 5A)
- CUL1 (cullin 1)
- DNAAF19 (dynein axonemal assembly factor 19)
- EHF (ETS homologous factor)
- FCF1 (FCF1 rRNA-processing protein)
- FTH1 (ferritin heavy chain 1)
- MMRN1 (multimerin 1)
- NONO (non-POU domain containing octamer binding)
- NPPA (natriuretic peptide A)
- NUSAP1 (nucleolar and spindle associated protein 1)
- PDE4DIP (phosphodiesterase 4D interacting protein)
- PHAF1 (phagophore assembly factor 1)
- PLCZ1 (phospholipase C zeta 1)
- PLEKHB2 (pleckstrin homology domain containing B2)
- SF3A1 (splicing factor 3a subunit 1)
- SINHCAF (SIN3-HDAC complex associated factor)
- SLC1A1 (solute carrier family 1 member 1)
- TBC1D22B (TBC1 domain family member 22B)
- THRA (thyroid hormone receptor alpha)
- TOX4 (TOX high mobility group box family member 4)
- VAV1 (vav guanine nucleotide exchange factor 1)
- VNN2 (vanin 2)
- ZDHHC23 (zDHHC palmitoyltransferase 23)
- ZSCAN12 (zinc finger and SCAN domain containing 12)
